Organism: Homo sapiens
Source: Harmonizome dataset DisGeNET Gene-Phenotype Associations
Set type: phenotype
Association: gene-phenotype associations curated from genetic association studies
Measurement: genetic association by data aggregation from genome-wide association and other genetic association studies

Genes (8):
BDNF, DUSP1, GRIA1, PIK3CA, PIK3CB, PIK3CD, PIK3CG, PTPN11

Gene set: Incisional Pain
Link: https://www.disgenet.org/browser/0/1/0/C1717947
